Organism: Homo sapiens
Source: CellMarker 2.0
Tissue: Esophagus
Condition: Esophageal Squamous Cell Carcinoma

Marker genes (3):
- ACTA2 (actin alpha 2, smooth muscle): experiment (PMID 34489433)
- MCAM (melanoma cell adhesion molecule): experiment (PMID 34489433)
- RGS5 (regulator of G protein signaling 5): experiment (PMID 34489433)

Cell type: Pericyte, Esophagus, Esophageal Squamous Cell Carcinoma
Cell Ontology: CL:0000669
Papers: Dissecting esophageal squamous-cell carcinoma ecosystem by single-cell transcriptomic analysis. Nature communications 2021 (PMID 34489433)
